Organism: Schizosaccharomyces pombe
Source: Gene Ontology annotations
Aspect: biological process
Evidence codes: IDA direct assay; IEA electronic annotation; IMP mutant phenotype

Genes annotated directly (15):
- rpn10 (proteasome regulatory particle base subunit RPN10): involved in, IMP PMID:33159083
- rqh1 (RecQ type DNA helicase Rqh1): involved in, IMP PMID:23093942; IDA PMID:25313826; IMP PMID:30667359
- pfh1 (DNA repair and recombination protein): involved in, IMP PMID:30667359
- exo1 (exonuclease I Exo1): involved in, IMP PMID:29215009
- srs2 (UvrD subfamily ATP-dependent DNA helicase): involved in, IMP PMID:30667359
- rad51 (RecA family recombinase RAD51): involved in, IMP (happens during mitotic S phase) PMID:23093942; IEA
- pcf2 (CAF assembly factor complex subunit B Pcf2): involved in, IDA PMID:25313826
- nup132 (nucleoporin, WD repeat Nup132): involved in, IMP PMID:33159083
- rad52 (DNA recombination mediator Rad52 (previously Rad22)): involved in, IMP (happens during mitotic S phase) PMID:23093942
- rad50 (DNA repair protein Rad50): involved in, IMP (happens during mitotic S phase) PMID:23093942; IMP PMID:29215009
- pcf1 (histone H3-H4 chaperone, CAF assembly factor (CAF-1) complex subunit A Pcf1): involved in, IDA PMID:25313826
- pcf3 (CAF assembly factor complex subunit B Pcf3): involved in, IDA PMID:25313826
- fbh1 (DNA helicase I, ubiquitin ligase F-box adaptor Fbh1): involved in, IMP PMID:30667359
- ctp1 (CtIP family endonuclease): involved in, IMP PMID:29215009
- pmt3 (small ubiquitin-like modifier pmt3): involved in, IMP PMID:33159083

GO term: mitotic recombination-dependent replication fork processing
Replication fork processing that includes recombination between DNA near the arrested fork and homologous sequences. Proteins involved in homologous recombination are required for replication restart.
Identifier: GO:1990426
Synonyms: homologous recombination-dependent replication fork processing; mitotic recombination involved in collapsed replication fork processing; mitotic recombination involved in recovery from replication fork arrest; mitotic recombination involved in recovery from replication fork stalling
Parent terms: is a replication fork processing; is a mitotic DNA replication maintenance of fidelity
